# Charcot-Marie-Tooth disease dominant intermediate C

Organism: Rattus norvegicus
Source: Alliance of Genome Resources disease annotations
Evidence codes: IEA electronic annotation

A Charcot-Marie-Tooth disease intermediate type that has material basis in heterozygous mutation in the YARS gene on chromosome 1p35.

Associated genes (1):
- Yars1 (tyrosyl-tRNA synthetase 1): implicated via orthology, IEA based on YARS1 (Hsa), Yars1 (Mmu)

Identifier: DOID:0110199
Synonyms: autosomal dominant intermediate Charcot-Marie-Tooth disease type C; Charcot-Marie-Tooth neuropathy, dominant intermediate C; CMTDIC; DI-CMTC
Parent terms: is a Charcot-Marie-Tooth disease intermediate type; is a autosomal dominant disease
